Organism: Bos taurus
Source: Gene Ontology annotations
Aspect: molecular function
Evidence codes: IEA electronic annotation

Genes annotated directly: enables, IEA (5):
SLC19A3, SLC19A2, GC, SLC19A1, SLC5A6

Further genes annotated to more specific terms (21):
- ABCA4 (ATP binding cassette subfamily A member 4)
- ABCG2 (ATP binding cassette subfamily G member 2)
- LOC507550
- RBP4 (retinol binding protein 4)
- RTBDN (retbindin)
- SLC22A1 (solute carrier family 22 member 1)
- SLC22A14 (solute carrier family 22 member 14)
- SLC22A2 (solute carrier family 22 member 2)
- SLC23A2 (solute carrier family 23 member 2)
- SLC25A19 (solute carrier family 25 member 19)
- SLC27A1 (solute carrier family 27 member 1)
- SLC2A1 (solute carrier family 2 member 1)
- SLC2A10 (solute carrier family 2 member 10)
- SLC2A2 (solute carrier family 2 member 2)
- SLC2A8 (solute carrier family 2 member 8)
- SLC44A4 (solute carrier family 44 member 4)
- SLC46A1 (solute carrier family 46 member 1)
- SLC47A1 (solute carrier family 47 member 1)
- SLC52A2 (solute carrier family 52 member 2)
- SLC52A3 (solute carrier family 52 member 3)
- STRA6 (signaling receptor and transporter of retinol STRA6)

GO term: vitamin transmembrane transporter activity
Enables the transfer of a vitamin from one side of a membrane to the other.
Identifier: GO:0090482
Parent terms: is a transmembrane transporter activity
Child terms with annotated genes: folic acid transmembrane transporter activity (2); sodium-dependent multivitamin transmembrane transporter activity (1); biotin transmembrane transporter activity (3); L-ascorbic acid transmembrane transporter activity (1); pantothenate transmembrane transporter activity (1); thiamine transmembrane transporter activity (7); riboflavin transmembrane transporter activity (5); dehydroascorbic acid transmembrane transporter activity (4); retinol transmembrane transporter activity (4)
